# pexophagy: absent

Organism: Saccharomyces cerevisiae S288C
Source: Saccharomyces Genome Database phenotype annotations

A form of autophagy selective for peroxisomes that occurs in response to starvation, damage or as a homeostatic mechanism to regulate the levels of this organelle. Pexophagy can be further subdivided into micropexophagy, the engulfment of a cluster of peroxisomes at the vacuole surface and macropexophagy, the sequestration of individual peroxisomes by a double-membrane vesicle, followed by fusion with the vacuole.

Genes whose perturbation gives this phenotype (24):
- ACT1 (actin): conditional, classical genetics, permissive temperature (24°C) PMID:16221887
- ATG1 (serine/threonine protein kinase ATG1): null, classical genetics, pexophagy assayed by degradation of Pot1p PMID:10547367
- ATG10 (E2-like conjugating enzyme): null, classical genetics, pexophagy assayed by degradation of Pot1p PMID:10547367
- ATG11 (autophagy protein ATG11): null, classical genetics PMID:11309418
- ATG14 (Atg14p): null, classical genetics, pexophagy assayed by degradation of Pot1p PMID:10547367
- ATG15 (triglyceride lipase ATG15): null, classical genetics PMID:12499386
- ATG18 (phosphoinositide binding protein ATG18): null, classical genetics PMID:11739783
- ATG20 (Atg20p): null, classical genetics PMID:12048214
- ATG27 (Atg27p): null, classical genetics PMID:17135291
- ATG36 (Atg36p): null, classical genetics PMID:22643220
- ATG5 (Atg5p): null, classical genetics, pexophagy assayed by degradation of Pot1p PMID:10547367
- ATG7 (Atg7p): null, classical genetics, pexophagy assayed by degradation of Pot1p PMID:10547367
- ATG8 (ubiquitin-like protein ATG8): null, classical genetics, pexophagy assayed by degradation of Pot1p PMID:10547367
- EXO84 (exocyst subunit EXO84): conditional, classical genetics, nitrogen starvation | elevated temperature (37°C), block in pexophagy based on a lack of accumulation of free GFP in cells expressing Pot1-GFP after in PMID:31103773
- MID2 (Mid2p): null, classical genetics PMID:20385774
- PKC1 (protein kinase C): null, heterozygous diploid PMID:20385774
- SEC10 (exocyst subunit SEC10): conditional, classical genetics, nitrogen starvation | elevated temperature (37°C), block in pexophagy based on a lack of accumulation of free GFP in cells expressing Pot1-GFP after in PMID:31103773
- SEC3 (GTP-Rho binding exocyst subunit SEC3): conditional, classical genetics, nitrogen starvation | elevated temperature (37°C), block in pexophagy based on a lack of accumulation of free GFP in cells expressing Pot1-GFP after in PMID:31103773
- SEC5 (exocyst subunit SEC5): conditional, classical genetics, nitrogen starvation | elevated temperature (37°C), block in pexophagy based on a lack of accumulation of free GFP in cells expressing Pot1-GFP after in PMID:31103773
- SEC6 (SNARE-binding exocyst subunit SEC6): conditional, classical genetics, nitrogen starvation | elevated temperature (37°C), block in pexophagy based on a lack of accumulation of free GFP in cells expressing Pot1-GFP after in PMID:31103773
- SEC8 (exocyst subunit SEC8): conditional, classical genetics, nitrogen starvation | elevated temperature (37°C), block in pexophagy based on a lack of accumulation of free GFP in cells expressing Pot1-GFP after in PMID:31103773
- SLT2 (mitogen-activated serine/threonine-protein kinase SLT2): null, classical genetics PMID:20385774; null, classical genetics, cells grown in oleic acid-containing medium for 19 h, then s, almost completely blocked PMID:21576396
- SNX4 (Snx4p): null, classical genetics PMID:12048214
- TRS85 (Trs85p): null, classical genetics, peroxisomes induced with oleic acid, followed by nitrogen st PMID:16874038
